Gene list: RC3H1 human tf ARCHS4 coexpression
Species: Homo sapiens
Database: Enrichr library ARCHS4 TFs Coexp
Set type: genes whose expression correlates most with the named gene across public RNA-seq samples
Resource: http://amp.pharm.mssm.edu/archs4

Genes (299):
SUZ12, ARLN, RPL23AP21, OSBPL6, CFAP20, AC114755.7, WDR4, SYNJ2, SETD7, FAM133CP, EP400P1, ATP6V0E1, ZNF98, DTWD2, GCSH, TMEM147, ZNF76, DACT1, C1orf74, PRDX1, PSMD14, HECTD2, POLR1A, RP11-295P9.13, ZNF425,
CLIP4, HMGB1P4, MYH13, ANXA2P1, CBX1, ZDHHC4, RPL31P52, RP11-589M4.4, QTRT1, NBR2, HOXC8, RNF217, CDK2AP1, GARRE1, RP1-206D15.5, PNPLA8, ETV5, PPP1R2P6, MTF1, NDUFA5P3, MED6, CARNMT1, HMGB1P11, NBPF17P, RP11-206L10.8,
PMS2P3, CTB-167G5.3, NBPF19, POGZ, TCFL5, RPL21P104, VHL, SNX29, AC144530.1, UBE2G1, SNX33, UBR4, C2orf69, SUMO1, CASS4, COX11, ZC3H12D, RP11-428G5.7, ZNG1C, YWHAZP6, BSND, CSKMT, KRT42P, AC027612.6, ADAM5,
EIF2S3B, EXTL3, STRN3, GPATCH2L, TVP23CP2, TCF23, NEK11, PNRC2, SANBR, TSPAN19, RP11-286N22.8, ADAMTS12, TRIM52, KRT18P63, PTCHD3P1, TGIF2, KCNB1, ADCY6, IAH1, RFXAP, RNF41, RP11-483G21.3, ADAMTS5, CCDC87, RPLP0P2,
MORN4, RTTN, EIF1AX, MUSK, TLL2, MRPS7, GLIS1, ZNG1E, TCF7L1, OR2A9P, TOB2, TUBB6, TNNI1, KLF7, CCDC9B, ARCN1, ERICH3, KLF12, ATP5MC3, RP11-530N7.2, NPHP4, ZNF772, HNRNPA1P38, SELENOW, CTD-2158P22.1,
VGLL2, ZBED6, GOLGA8J, FBXO32, PALM2AKAP2, ALPK3, SPTY2D1, RP11-74E24.2, SERBP1P5, SIRT7, SP1, RP11-235D19.4, RP11-301G23.1, PPP1R10, DDX59, TUBD1, PLEKHG2, RPL21P44, NDUFA5P2, PKNOX2, SERBP1P1, VPS26BP1, EIF4A2P4, IBTK, RP11-271C24.3,
TMEM161B, GOLGA8S, KCP, CDC37L1, GRAMD2B, MTCYBP14, HEYL, PGAM4, MZT1, CCDC83, NF1P8, ZNG1B, EFCAB5, ARL2BP, TAF1B, MCRIP1, LIPI, ENPP7P1, ZNG1F, ANXA2P2, CYP2R1, ETV3, AL023875.1, FSIP1, ZNF668,
SBDSP1, CREBBP, RBSN, PMPCB, ASZ1, OR10V3P, CLIP1, CDK4P1, CCNL1, RP1-217P22.2, ZCCHC24, RP11-23J9.6, PPP1R18, LSM1, FBXL7, HOMER1, ARHGEF2, CFAP20DC, CBX1P3, GRB2, ARMC8, MED7, ZNF747, EFCAB13, PTP4A2,
SP2, SIM2, SLC7A10, CEP164, UBE2O, LIN28B, SLCO1A2, TPM3P1, TBL1X, HSD17B10, OR11A1, LIMS2, TAX1BP1, RP11-680L20.1, CLASP1, NFE2L2, AC007790.4, CASQ2, AC027612.3, PTAR1, APBB2, SAR1B, TPT1P6, DEFB103B, PTPN23,
MYL1, RP4-604A21.1, AP000687.1, RP11-314N13.10, DRC8, RPL23AP34, STARD13, ANGPT4, OR7A19P, SENP8, BICC1, NOTCH2NLA, RPL23AP82, MYO5A, SLC22A20P, HMGB3P9, RP11-455G16.1, FABP3, GRIK1, RP11-315D13.1, RPL23AP58, AC074367.1, DEFB103A, CRK, HBEGF,
TBC1D14, PREP, HTR4, TVP23B, NPM1P14, C19orf18, SIRT5, TMEM151B, CTAGE8, NBPF20, SPECC1L, TERB2, IP6K3, FBXO16, ZNG1A, KARS1, ADAMTSL4, RP11-603B24.1, NEDD4L, RAPSN, DUSP7, PPP1R2, B3GALT2, GPATCH1, QSER1,
ZCCHC4, FAM9A, XIAP, EXOC1, EXOSC1, RBFOX2, RP11-309L24.6, OSTC, ATAD2, AC005795.1, HSP90AA5P, SPRING1, ERICH1, KRTAP10-7, SELENOWP1, GCNT3, IRAK1BP1, ACOX1, TPM3, BLACE, ZNF699, B3GNT5, SHISA9, RASL10B
